Organism: Rattus norvegicus
Source: Alliance of Genome Resources disease annotations
Evidence codes: IEA electronic annotation

Associated genes (1):
- Ints6 (integrator complex subunit 6): implicated via orthology, IEA based on INTS6 (Hsa)

Disease: autosomal dominant intellectual developmental disorder 78
An autosomal dominant intellectual developmental disorder that is characterized by neurodevelopmental abnormalities including intellectual disability, language and motor delays, autism spectrum disorder, and epilepsy or seizures and that has material basis in heterozygous mutation in the INTS6 gene on chromosome 13q14.
Identifier: DOID:0081467
Synonyms: INTELLECTUAL DEVELOPMENTAL DISORDER, AUTOSOMAL DOMINANT 78
Parent terms: is a autosomal dominant intellectual developmental disorder
